kainate selective glutamate receptor activity
Sus scrofa, Gene Ontology annotations

An ionotropic glutamate receptor activity that exhibits fast gating by glutamate, acts by opening a cation channel permeable to sodium and potassium, and for which kainate is an agonist.

Identifier: GO:0015277
Parent terms: is a glutamate-gated receptor activity; is a potassium channel activity; is a ligand-gated sodium channel activity
Aspect: molecular function
Evidence codes: IBA biological aspect of ancestor; IEA electronic annotation

Genes annotated directly (3):
- GRIK5 (glutamate ionotropic receptor kainate type subunit 5): enables, IBA; IEA
- GRIK2 (glutamate ionotropic receptor kainate type subunit 2): enables, IBA; IEA
- GRIK3 (glutamate ionotropic receptor kainate type subunit 3): enables, IBA; IEA
